embryonic nail plate morphogenesis
Homo sapiens, Gene Ontology annotations

The process, occurring in the embryo, by which the anatomical structures of a nail plate are generated and organized. The nail plate is the hard and translucent portion of the nail, composed of keratin, and serves to protect the tips of digits.

Identifier: GO:0035880
Parent terms: is a embryonic morphogenesis; part of nail development; part of embryonic digit morphogenesis
Aspect: biological process
Evidence codes: IEA electronic annotation; IMP mutant phenotype

Genes annotated directly (2):
- MSX1 (msh homeobox 1): involved in, IMP PMID:11369996; IEA
- PRICKLE1 (prickle planar cell polarity protein 1): involved in, IEA
